ZNF721 (zinc finger protein 721)
Homo sapiens, ChEA3, ARCHS4 co-expression library

Content: the 300 genes whose expression follows the factor's most closely across public RNA-seq samples

Co-expressed genes (300):
SPANXN3, VN1R4, POTEB3, MYH16, NUCB1, TMEM128, OR2A12, TERF1, RAB5C, SRP9, SDF4, DUXAP3, GNB2, UBE2DNL, CAPNS1, RAB1B, RO60, MGAT4B, CXADR, MORF4L1, HELLS, LAMP1, SZRD1, UBLCP1, GRINA,
ETNK1, MRPL42, AASS, USP44, CENPB, ARHGDIA, SPANXN4, WDR1, LASP1, CAPN1, PRKCSH, ANXA11, LRP10, GNAI2, P4HB, AKT1, CD151, EIF4E, CHMP4B, L1TD1, TAGLN2, TLN1, RPS6KA4, TMEM259, POLG2,
RAB35, AEBP2, NIBAN2, CORO1B, MYO1C, MOGS, INPPL1, CTDNEP1, WNK3, SRSF3, SINHCAF, TNFRSF1A, APH1A, CRIPTO, OAZ1, ZFP42, MVP, MAP7D1, MAP2K2, FLII, ZYX, ZNF91, MINK1, BAG6, CBX5,
IRAK1, SNRPN, GANAB, MYH9, ANKRD18CP, NELFB, GIPC1, NANOG, ERF, PLXNB2, NR6A1, UBE2V2, PRKACA, MTF2, ZNF483, ACTN1, TMED9, ZNF286A, PPP6R1, YKT6, ZNF141, SH3BP5L, DNM2, POLR3G, ATP6V0C,
SBNO2, ELOVL6, CHPF2, TRAF7, INF2, OGFR, ATXN7L3, TLE5, ACADVL, TAOK2, SLC4A2, ARPC1B, SEC61A1, UPF1, U2AF2, ESRRA, ZNF292, RHOC, SLC25A1P4, TMBIM1, PTPA, CSRNP3, CFL1, BTBD2, ACTN4,
FAM209B, PNPLA6, ZNF644, DVL1, SLC16A3, HDGF, ZBTB7B, SLC38A10, PLEKHM2, CLPTM1, PPP1R9B, SCAF1, CANT1, CBR4, NDST1, TMEM33, TSPAN4, NAE1, LMF2, ZNF254, FBXW5, PKN1, SCYL1, GRN, PPP1R12C,
ERGIC1, PPP1R18, ISY1-RAB43, CD81, PKM, MARCHF6, GNB1, TPD52L2, MAP3K11, ZNF93, ZNF479, TLK1, ZNF865, SUGT1, NACC1, MAPK1IP1L, CLCN7, FURIN, FBRS, PACSIN2, PHC2, SKP1, INTS1, CCNC, NFE2L1,
N4BP2, SAR1A, ZNF738, STRN4, DNAJC5, EHBP1L1, ADAM15, RRAS, LSM12, TRIM8, ENAH, LRRC59, EFHD2, ANAPC2, TFE3, CSNK1G2, TOMM20P3, MSN, SLC30A4, CLTB, CAPZB, NAA15, MSH2, FLNA, RALY,
MGAT1, PGAP6, ELF4, PIEZO1, BSG, RXRA, TBC1D9B, SMC3, N4BP2L2, FBXO22, ARFGAP1, MAFK, PFN1, CIC, MAGI2, SHPRH, ZNF121, DNA2, CEBPB, KLF16, FAM117B, KIF1C, RNH1, CAPZA3, HDAC2,
SKIL, TGFB1, CRTAP, IMPDH1, CTDSP1, SUMO2, CCDC138, TMEM214, KIAA2013, MISFA, BCLAF1, FNBP1L, SH3GL1, PPP1CB, DAPK3, CYBA, ABHD17A, MAPKAPK2, RGS8, ARHGEF2, AKT1S1, ZNF732, WDTC1, SART1, GALNT2,
DRAP1, CLUH, MAN2B1, SOX4, PTBP2, SLC2A4RG, DDX3P2, ZFAND3, PAFAH1B2, SMARCAD1, SEPTIN9, TPM4, TNIP1, ZNF100, CTSA, NAPA, ARID4A, ZNF770, PCNX3, CA14, VASP, TSPO, PSIP1, PFKL, TBL1XR1,
PDS5B, AP2M1, PPP6R3, HNRNPUL2-BSCL2, EML3, KLHL7, TIMP2, ZNF626, HNRNPUL1, AP1S1, ZNF826P, CPTP, BPTF, HNRNPL, BTF3L4, ZNF814, NLGN4X, PHC1, PDLIM7, PXN, CAVIN1, SLC12A4, CSK, SEMA6A, ZNF675
